Organism: Homo sapiens
Source: Enrichr library Rummagene kinases
Set type: gene sets mined from supplementary tables of open-access papers
Resource: https://rummagene.com/

Genes (47):
- NFKBIE (NFKB inhibitor epsilon)
- TLR2 (toll like receptor 2)
- RAF1 (Raf-1 proto-oncogene, serine/threonine kinase)
- HRAS (HRas proto-oncogene, GTPase)
- MAPK11 (mitogen-activated protein kinase 11)
- CSNK2A3 (casein kinase 2 alpha 3)
- CSNK2A1 (casein kinase 2 alpha 1)
- MAP2K6 (mitogen-activated protein kinase kinase 6)
- PTPN11 (protein tyrosine phosphatase non-receptor type 11)
- NFKBIA (NFKB inhibitor alpha)
- EML4 (EMAP like 4)
- PTPN6 (protein tyrosine phosphatase non-receptor type 6)
- CSNK2A2 (casein kinase 2 alpha 2)
- MAP2K1 (mitogen-activated protein kinase kinase 1)
- IFNGR2 (interferon gamma receptor 2)
- CSNK2B (casein kinase 2 beta)
- PIK3CD (phosphatidylinositol-4,5-bisphosphate 3-kinase catalytic subunit delta)
- EGF (epidermal growth factor)
- MAP2K3 (mitogen-activated protein kinase kinase 3)
- MTOR (mechanistic target of rapamycin kinase)
- RELA (RELA proto-oncogene, NF-kB subunit)
- MAPK1 (mitogen-activated protein kinase 1)
- IFNGR1 (interferon gamma receptor 1)
- MAP2K2 (mitogen-activated protein kinase kinase 2)
- RPS6KB1 (ribosomal protein S6 kinase B1)
- EGFR (epidermal growth factor receptor)
- NFATC2 (nuclear factor of activated T cells 2)
- CD4 (CD4 molecule)
- KRAS (KRas proto-oncogene, GTPase)
- FOS (Fos proto-oncogene, AP-1 transcription factor subunit)
- STAT1 (signal transducer and activator of transcription 1)
- CHUK (component of inhibitor of nuclear factor kappa B kinase complex)
- IKBKG (inhibitor of nuclear factor kappa B kinase regulatory subunit gamma)
- NRAS (NRAS proto-oncogene, GTPase)
- MAPK14 (mitogen-activated protein kinase 14)
- TRAF6 (TNF receptor associated factor 6)
- AKT2 (AKT serine/threonine kinase 2)
- TICAM1 (TIR domain containing adaptor molecule 1)
- STAT3 (signal transducer and activator of transcription 3)
- IKBKB (inhibitor of nuclear factor kappa B kinase subunit beta)
- RASGRP1 (RAS guanyl releasing protein 1)
- JAK2 (Janus kinase 2)
- JAK1 (Janus kinase 1)
- NFKB1 (nuclear factor kappa B subunit 1)
- MAPK3 (mitogen-activated protein kinase 3)
- MAPK13 (mitogen-activated protein kinase 13)
- PTEN (phosphatase and tensin homolog)

Gene list: PMC7657020-mmc5.xlsx-PDL1-AKT1 AKT1
Study: PMC7657020
